Organism: Homo sapiens
Source: ChEA3 tissue library, all tissues
Content: genes co-expressed with the factor in samples of this tissue

Co-expressed genes (300):
RP11-73E6.2, PLET1, PRSS30P, RP11-201K10.3, RP11-507K13.6, PHTF1, CTD-2192J16.20, TRAPPC3L, CYP46A1, RP11-749H20.3, LDHAL6CP, KRIT1, CCNH, RSPRY1, HERC2P4, RP11-504P24.3, AC093642.5, TSC22D2, RPS4XP5, ADAM32, RP11-552O4.2, RP11-586E1.1, NPFFR1, ZNF654, FAM47E,
ZNF713, RP11-34P1.4, RP11-123C5.5, RP11-574M7.1, PRR11, ZNF550, ANKRD18EP, ATXN2, ASB4, ACTG1P1, ZNF780A, IQCF3, ZNF611, SPMIP3, EPPIN, CCNHP1, IL17RB, DCLK3, FBXO15, NUDT9, LINC00933, ANKRD12, RP11-307A17.2, PRR23C, FGF13,
OR11A1, WFDC11, PIGM, H2BC20P, ANKRD36B, RP3-455J7.3, SZT2, LRRC49, AC007326.1, ZNF480, RP11-91P24.1, PCDHA8, ELMOD3, ZNF117, CCDC90B, CDKL3, SUGT1P3, HINFP, ZSCAN5A, CCDC169, SCART1, AC005176.2, HTN1, ZNF791, CRBN,
ATP10B, RP1-190J20.2, IFNL1, TEX9, AC000367.1, MED17, TMEM78, RP11-64D22.1, TMEM182, EIF3EP2, IZUMO2, TRAF6, ABC7-42404400C24.1, GLIPR1L2, AP4S1, ARL4AP1, RP5-994D16.12, RP11-269G24.7, UGGT2, RP11-454P7.1, SLC36A2, SLC14A2, PCDHA4, CCT6A3P, RPL19P20,
RP11-34P1.1, NCK1, RP11-599B13.6, ADRB3, ZNF442, AL353662.1, ZP1, KIAA2012, PCDHB16, CFAP69, ANAPC10, CLK4, GSG1, EMSY, PDXDC2P, SLC35A5, EFCAB6, MKRN3, RDH8, RICTOR, AC010886.2, PAPOLG, CCDC138, ENPP6, ATP13A5,
RGS1, OR7D2, TTC39B, RP11-454P7.3, PCDHGA8, INO80C, C1orf50, RP11-153M7.3, CDK4P1, AC083899.1, HTN3, C2orf81, CDK13, ATP5F1AP10, ASB3, METTL21EP, HLA-L, ZBTB8B, KLC3, ZNF462, KCNV1, RP11-455G16.1, POTEC, FXN, PKD1L2,
TMC2, EFCAB3, TCEANC2, AC156455.2, SRD5A1, ZNF233, XAGE5, C6orf62, ODF2L, RP5-875O13.7, ERLEC1P1, ZNF37A, C5AR2, RP11-483G21.3, PPIP5K2, ALG11, TBCK, RNASEL, DIS3L, RP11-81A22.5, PRR19, YWHAQP5, ZNF280D, PIGV, JAKMIP2,
CHRNB4, RP5-961K14.2, RPL23AP66, AP003068.18, CHMP1B2P, ZDHHC15, TOGARAM2, MLLT11, AC008072.1, CPN2, OR10AE1P, MSMO1, TCAF2, ZNF224, USHBP1, CTD-2245F17.3, DUSP1, RP11-10O17.1, TCF23, RP11-236F9.2, AL645728.1, C16orf54, ZNF382, RP11-87C12.2, SMUG1,
AKR1B15, ADGRB3, RP11-163E9.1, CALM2, SIAH1, CTD-2554C21.2, EPS15P1, F2RL3, CATSPERB, CEP162, OXNAD1, PTCD2, RPGRIP1L, PLEKHA5, CRYBB2P1, ARID4B, TCTN1, ZNF568, RP11-203I2.2, MCF2L2, CTD-2182N23.1, DPH3, OLA1P3, FAM221A, ZSCAN30,
CCDC30, PLIN5, RP11-586D19.1, RP4-673D20.3, HNRNPA1P5, CCDC66, INTU, PDCD6IPP2, HDIP1, SLC30A2, MFSD8, AL049794.1, AC105342.1, TET2, ARGFXP2, AKAP5, ACSBG1, CCDC122, RP11-536C10.3, ABO, CYP3A43, PCBP3, ARHGAP15, SNRNP48, FSIP2,
COL6A4P2, TRIM73, NPHP1, ZIK1P1, RP11-203I16.7, RP11-111M22.2, ZNF37BP, KRABD5, CDC20B, ZNF471, CTD-2192J16.17, CEP192, SPACDR, DOCK8-AS1, GGNBP1, SAMD7, ADAM29, ZNF397, LRFN5, MIXL1, RP5-1000K24.2, AC092066.6, RP1-76C18.1, UBLCP1, STRC,
HMGA1P1, RP11-286N22.8, PAAF1, CD69, ZNF292, SLC25A16, ANKRD10, MTRFR, PCDHA9, AC013470.8, PPP1R12A, ZNF624, LINC02898, CRPPA, SLC19A2, SANBR, LDHBP1, PTP4A1P3, GBP4, AC006335.11, FER, LCN15, AK3P3, TLL2, ZNF626

Transcription factor: ZNF564 (zinc finger protein 564)
